Organism: Homo sapiens
Source: Harmonizome dataset GeneRIF Biological Term Annotations
Set type: biological term
Association: gene-biological term associations from literature-supported statements describing functions of genes
Measurement: association by literature curation

Genes (40):
- ACE (angiotensin I converting enzyme)
- ACTA2 (actin alpha 2, smooth muscle)
- ADAM15 (ADAM metallopeptidase domain 15)
- ADAM8 (ADAM metallopeptidase domain 8)
- ALS2 (alsin Rho guanine nucleotide exchange factor ALS2)
- AQP3 (aquaporin 3 (Gill blood group))
- AQP9 (aquaporin 9)
- C5AR1 (complement C5a receptor 1)
- CASR (calcium sensing receptor)
- CCN2 (cellular communication network factor 2)
- CD274 (CD274 molecule)
- COL3A1 (collagen type III alpha 1 chain)
- CSF3 (colony stimulating factor 3)
- CYP3A5 (cytochrome P450 family 3 subfamily A member 5)
- EFEMP2 (EGF-like fibulin extracellular matrix protein 2)
- F5 (coagulation factor V)
- FABP4 (fatty acid binding protein 4)
- MLH1 (mutL homolog 1)
- MMP1 (matrix metallopeptidase 1)
- MMP2 (matrix metallopeptidase 2)
- MMP3 (matrix metallopeptidase 3)
- MMP9 (matrix metallopeptidase 9)
- NSD2 (nuclear receptor binding SET domain protein 2)
- PDCD1 (programmed cell death 1)
- PEPD (peptidase D)
- PLA2G6 (phospholipase A2 group VI)
- PTGS2 (prostaglandin-endoperoxide synthase 2)
- RAPGEF3 (Rap guanine nucleotide exchange factor 3)
- RAPGEF4 (Rap guanine nucleotide exchange factor 4)
- RLN3 (relaxin 3)
- S100B (S100 calcium binding protein B)
- SLC12A1 (solute carrier family 12 member 1)
- SLPI (secretory leukocyte peptidase inhibitor)
- SPAST (spastin)
- SPP1 (secreted phosphoprotein 1)
- TGFBR1 (transforming growth factor beta receptor 1)
- TGFBR2 (transforming growth factor beta receptor 2)
- TIMP2 (TIMP metallopeptidase inhibitor 2)
- TLR4 (toll like receptor 4)
- YAP1 (Yes1 associated transcriptional regulator)

Gene list: ascending
